Organism: Bos taurus
Source: Gene Ontology annotations
Aspect: biological process
Evidence codes: IEA electronic annotation

Genes annotated directly (1):
- NFKBIZ (NFKB inhibitor zeta): involved in, IEA

Further genes annotated to more specific terms (4):
- AKT1 (AKT serine/threonine kinase 1)
- IL18RAP (interleukin 18 receptor accessory protein)
- IL18R1 (interleukin 18 receptor 1)
- IL18 (interleukin 18)

GO term: response to interleukin-18
Any process that results in a change in state or activity of a cell or an organism (in terms of movement, secretion, enzyme production, gene expression, etc.) as a result of an interleukin-18 stimulus.
Identifier: GO:0070673
Synonyms: response to IL-18
Parent terms: is a response to cytokine
Child terms with annotated genes: cellular response to interleukin-18 (4)
